# PMC8425158-13046 2021 2088 MOESM2 ESM.xlsx-up-regulated Gene-Gene Id

Organism: Homo sapiens
Source: Enrichr library Rummagene signatures
Set type: gene sets mined from supplementary tables of open-access papers
Resource: https://rummagene.com/

Labelled up (1778):
AASDH AASS ABCA5 ABCD3 ABCG1 ABHD10 ABHD18 ABRAXAS1 ACADSB ACAP2 ACBD3 ACBD5 ACBD7 ACSL3 ACSL4 ACTR6 ACVR2A ACVR2B ADAM10 ADAM22 ADAM9 ADAMTS13 ADAT2 ADD2 ADD3
ADGRG6 ADGRL3 ADHFE1 AEBP2 AFF1 AFF4 AFTPH AGA AGAP1 AGGF1 AGL AGO4 AGTPBP1 AHCTF1 AHI1 AK3 AK7 AKAP11 AKAP5 AKAP7 AKAP9 AKT3 ALCAM ALDH1L2 ALG10
ALG10B ALG5 ALKBH8 ALMS1 ALPK1 ALX1 AMOT ANAPC4 ANG ANK2 ANKIB1 ANKRA2 ANKRD1 ANKRD12 ANKRD28 ANKRD29 ANKRD34B ANKRD49 ANKRD50 ANKRD6 ANKS1B ANLN ANP32E ANXA1 AP1AR
AP1S2 AP3M1 AP5M1 APAF1 APC APOL1 APOL2 APOL6 APPBP2 APPL1 ARFGEF1 ARFGEF2 ARFGEF3 ARHGAP11A ARHGAP12 ARHGAP21 ARHGAP5 ARHGEF12 ARID2 ARID4A ARID4B ARL13B ARL15 ARL5A ARL5B
ARL6 ARRDC3 ARRDC4 ASAH2 ASCC3 ASH1L ASPH ASPM ATAD1 ATAD2 ATAD2B ATAD5 ATE1 ATF2 ATF7IP ATG2B ATG4C ATG5 ATL2 ATM ATOSA ATOSB ATP11B ATP11C ATP13A3
ATP1B2 ATP2B1 ATP6V1A ATP6V1C1 ATP7A ATP8A1 ATR ATRX ATXN3 ATXN7 AXL AZI2 B3GNT5 B4GALT6 BACH1 BAG4 BAZ1A BAZ2B BBIP1 BBS10 BBS12 BBS7 BBS9 BBX BCKDHB
BCLAF1 BCLAF3 BDH2 BDP1 BEND4 BICC1 BIRC2 BIRC3 BIRC6 BIVM BLM BLOC1S6 BLTP1 BLTP3B BLZF1 BMAL2 BMERB1 BMI1 BMP2K BMPR1A BMPR2 BNIP2 BNIP3L BOD1L1 BORCS7
BPTF BRCA1 BRD10 BRIP1 BRMS1L BROX BRWD1 BRWD3 BTAF1 BTNL9 C1GALT1 C1QTNF6 C2CD5 C5 C5AR1 C8orf44-SGK3 CABP1 CACNA1I CACNA2D1 CALCRL CALD1 CALHM5 CAMSAP2 CAND1 CAPN7
CAPRIN2 CAPZA2 CARNMT1 CASD1 CASP8AP2 CATSPERG CBR4 CBX3 CC2D2A CCAR1 CCDC112 CCDC121 CCDC138 CCDC14 CCDC150 CCDC171 CCDC18 CCDC66 CCDC77 CCDC80 CCDC82 CCDC88A CCDC91 CCNB3 CCNC
CCNE2 CCNG1 CCNG2 CCNH CCNL1 CCNT2 CCP110 CCPG1 CCSER2 CD274 CD2AP CD55 CDC37L1 CDC42BPA CDC42EP3 CDC50A CDC5L CDC7 CDK1 CDK17 CDS1 CEBPZ CENPC CENPE CENPF
CENPK CENPU CEP112 CEP120 CEP128 CEP135 CEP152 CEP170 CEP192 CEP290 CEP295 CEP350 CEP44 CEP55 CEP57 CEP57L1 CEP63 CEP70 CEP83 CEP85L CEP97 CERT1 CETN3 CFAP97 CFH
CFL2 CFLAR CGB1 CGB2 CGB3 CGB5 CGB7 CGB8 CGGBP1 CGNL1 CHD1 CHD2 CHD6 CHD9 CHIC1 CHM CHML CHUK CIART CILK1 CIP2A CIRSR CKAP2L CLCN3 CLDN12
CLGN CLIP1 CLK1 CLK4 CLMN CLOCK CMTR2 CNOT6L CNTLN CNTRL COBLL1 COG3 COG6 COL11A1 COL4A5 COL5A1 COLEC12 COMMD3-BMI1 COPB1 COPS2 CP CPAP CPD CPEB3 CPEB4
CPLANE1 CPNE8 CREBZF CRYBG3 CRYZ CSAD CSE1L CSGALNACT2 CSNK1G3 CSPP1 CTAGE1 CTAGE15 CTAGE4 CTAGE6 CTAGE8 CTAGE9 CTBS CTDSPL2 CTNNAL1 CTSK CTSO CUL2 CUL4B CUL5 CWC22
CWC27 CWF19L2 CXADR CXCL11 CYB5B CYBRD1 CYP1B1 DAAM1 DAZAP2 DBF4 DBT DCAF17 DCBLD2 DCLRE1A DCLRE1C DCP2 DCPH1 DCUN1D1 DCUN1D4 DDHD1 DDIAS DDR2 DDX46 DDX60 DEK
DENND11 DENND1B DENND2C DENND4A DENND4C DENND5B DEPDC1 DEPDC7 DGKH DHFR DHFR2 DHX29 DHX36 DHX40 DIAPH2 DIAPH3 DICER1 DIPK1A DIS3 DLD DLGAP5 DLX1 DLX6 DMRTA1 DMTF1
DMXL1 DMXL2 DNA2 DNAAF4 DNAH14 DNAJB14 DNAJB4 DNAJB5 DNAJC10 DNAJC13 DNAJC21 DNAJC24 DNAJC27 DNAJC3 DNM1L DNTTIP2 DOCK11 DOCK3 DOP1A DPP8 DPY19L1 DPY19L3 DPY19L4 DRC9 DSE
DSG2 DSP DST DUSP19 DYNC2H1 DYNC2LI1 DYNLT3 DZIP1 DZIP3 ECHDC1 ECT2 EDEM3 EEA1 EEF1AKMT2 EEF1AKMT3 EEIG2 EFCAB7 EFEMP2 EHBP1 EID3 EIF2A EIF2AK2 EIF2AK3 EIF4A2 EIF4G3
EIF5A2 EIF5B ELK4 ELMOD2 ELOVL2 ELOVL6 ELOVL7 EMB EMC2 EML4 EML5 EML6 ENC1 EOGT EPB41L5 EPC2 EPHA5 EPS15 EPS8 ERBIN ERCC5 ERCC6L ERCC6L2 ERGIC2 ERI2
ERLEC1 ERO1A ERO1B ESCO1 ESCO2 ESF1 ETAA1 ETFBKMT ETFRF1 ETNK1 ETV1 EVI5 EXOC1 EXOC5 EXOC6 EXOC8 EXPH5 EXTL2 F2R F3 FAM111A FAM135A FAM13B FAM151B FAM161A
FAM169A FAM171B FAM184A FAM199X FAM217B FAM227A FAM76B FAM8A1 FAM91A1 FANCM FAR1 FAS FASTKD1 FASTKD2 FAT1 FAT4 FAXDC2 FBLN7 FBXL2 FBXL3 FBXL4 FBXL5 FBXO3 FBXO30 FBXO43
FCHO2 FEM1C FER FGD6 FGF2 FGFR1OP2 FHIP2A FIBIN FIG4 FILIP1 FKBP11 FKBP14 FKTN FLRT2 FMNL2 FMO5 FMR1 FNBP1L FNBP4 FNDC3A FNIP1 FOLH1 FOLH1B FOXN2 FOXP2
FPGT FRA10AC1 FRRS1 FRS2 FRYL FSBP FSTL1 FUNDC1 FUT8 FXR1 FXYD6 FXYD6P3 FYTTD1 FZD3 FZD6 G2E3 GAB1 GAB2 GAB4 GABARAPL1 GABARAPL3 GABBR1 GABPA GALNT1 GALNT4
GALNT7 GAS2L3 GASK1B GATM GBP1 GBP2 GBP3 GCC2 GCFC2 GCNT2 GCNT4 GDPD1 GEN1 GGH GGPS1 GHR GIPR GK5 GKAP1 GLCCI1 GLCE GLS GLT8D2 GMCL1 GMCL2
GMFB GNA13 GNAI1 GNAQ GNB4 GNG12 GNPDA2 GNPTAB GOLGA4 GOLGA5 GOLGB1 GOLIM4 GOLM2 GOPC GP1BA GPATCH2 GPATCH2L GPBP1 GPC3 GPC5 GPR155 GPR160 GPR180 GPSM2 GPX8
GRAMD1C GSAP GSKIP GTF2A1 GULP1 GXYLT1 H2BC5 HACE1 HAT1 HAUS3 HAUS6 HBP1 HCFC2 HDX HEATR5A HECA HECTD1 HECTD2 HELB HELLS HELQ HELZ HERC4 HES7 HGF
HIF1A HINT3 HIPK3 HIVEP1 HIVEP2 HJURP HLA-DMA HLA-DMB HLTF HMBOX1 HMGA2 HMGCS1 HMGN5 HMMR HOOK3 HPF1 HPS3 HS2ST1 HSF2 HSP90B1 HSP90B2P HSPA13 HSPA1A HSPA4L HYCC1
HYCC2 IBTK ICA1L ICE1 ICE2 IFIH1 IFIT2 IFT57 IFT80 IFT81 IFT88 IFTAP IGDCC4 IKBIP IKZF5 IL6ST IMPA1 IMPACT ING3 INO80D INTS2 INTS6 INTS6L INTS8 INTU
IPMK IRAK4 IREB2 ITGA10 ITGAV ITGB1 ITPR2 ITPRID2 ITSN2 JAK2 JAKMIP3 JAZF1 JHY JKAMP JMJD1C JMY JRKL KANSL1L KANTR KAT2B KATNAL1 KATNBL1 KBTBD3 KCTD3 KDM7A
KIAA0586 KIAA1328 KIAA1549L KIAA1958 KIF11 KIF14 KIF15 KIF16B KIF18A KIF20B KIF21A KIF27 KIF2A KIF3A KIF5B KIN KITLG KIZ KLF9 KLHL15 KLHL24 KLHL28 KLHL3 KLHL8 KLHL9
KMT2C KMT2E KNL1 KNTC1 KRAS KRCC1 KRIT1 KRR1 KTN1 L3MBTL1 LAMB1 LANCL1 LARP1B LARP4 LARP7 LBHD1 LCA5 LCA5L LCORL LGR4 LHB LHX4 LIG4 LIN28B LIN54
LIN7C LIN9 LMAN1 LMBRD2 LMO7 LNPEP LNPK LONRF3 LPP LRBA LRIG1 LRP12 LRP6 LRRC37A LRRC37A2 LRRC37A3 LRRC37B LRRC40 LRRC49 LRRC58 LRRC8C LRRK2 LSM8 LTBP1 LTN1
LUC7L3 LYRM1 LYRM7 LYSMD3 LYST LZTFL1 MAGI3 MAN1A2 MAN2A1 MANEA MAP1B MAP2 MAP2K6 MAP3K15 MAP3K2 MAP3K7 MAP4K3 MAP4K5 MAP7 MAPK6 MARCHF7 MAT1A MBD5 MBIP MBLAC2
MBNL1 MBOAT2 MBTD1 MBTPS2 MCC MCOLN3 MCTP1 MDM4 MED12L MED13 MED23 MED29 MEGF11 MEGF9 MEIS1 MET METAP2 METTL14 METTL15 METTL15P1 METTL18 MFAP3L MFN1 MFSD6 MGAT4A
MIA2 MIB1 MICU2 MICU3 MID2 MIER1 MIER3 MIGA1 MINDY2 MINPP1 MIPOL1 MIS18BP1 MLH3 MLLT11 MMS22L MMUT MOB1A MOB1B MON2 MOSPD2 MPDZ MPHOSPH10 MPHOSPH9 MRE11 MRFAP1
MRFAP1L1 MSANTD4 MSH2 MSRB3 MTBP MTERF1 MTERF2 MTERF3 MTF2 MTHFS MTIF2 MTM1 MTMR11 MTREX MTRF1 MTUS1 MTX3 MUC15 MUCL3 MXD1 MYBL1 MYCBP2 MYO15B MYO5A MYO6
MYO9A MYSM1 N4BP2L1 N4BP2L2 NAA15 NAB1 NADK2 NAE1 NAMPT NAP1L2 NAV3 NBEA NBEAL1 NBN NCAPG NCK1 NCKAP1 NCOA2 NCOA3 NCOA7 NDC80 NDNF NDRG1 NDUFA5 NEBL
NEDD1 NEDD4 NEK1 NEK2 NEK7 NEMF NEU3 NEXMIF NEXN NF1 NFAT5 NFE2L2 NFXL1 NHLRC2 NHLRC3 NIN NIPA1 NIPBL NKTR NLGN1 NLN NMD3 NME7 NMNAT2 NMRK1
NMU NOC3L NOL8 NOP58 NPAT NPHP3 NR1D2 NR2C1 NRIP1 NSD3 NSL1 NSRP1 NSUN3 NSUN6 NTS NUCB2 NUDCD1 NUDT12 NUF2 NUFIP2 NUSAP1 OBI1 ODAD1 ODF2L ODR4
OFD1 OGA OLFML2B OPA1 OPTN ORC3 ORC4 OSBPL8 OSBPL9 OSGIN2 OSTM1 OSTN OTUD4 OTUD6B PABPC4L PAIP1 PAIP2 PAIP2B PALB2 PAN3 PANK3 PAPOLA PAQR3 PAQR5 PAQR8
PARP14 PARP8 PARPBP PAXBP1 PBK PCDHA13 PCDHGB6 PCF11 PCM1 PCMTD1 PCMTD2 PCNX4 PDCD10 PDCD4 PDE3B PDE4D PDE5A PDGFRL PDIK1L PDS5A PDS5B PGAP1 PGGT1B PGM2L1 PGM3
PHACTR2 PHC3 PHF14 PHF20L1 PHF3 PHF6 PHIP PHTF2 PI4K2B PIAS1 PIBF1 PIERCE2 PIGA PIGK PIK3C2A PIK3C3 PIK3CA PIK3IP1 PIKFYVE PJA2 PKN2 PLA2G4A PLAGL1 PLCE1 PLCL2
PLD1 PLEKHA1 PLEKHA5 PLEKHA8 PLEKHA8P1 PLEKHM3 PLK4 PLS1 PLS3 PLXDC1 PMS1 PNISR PNMA2 PNN PNPLA7 PNPLA8 PNRC2 POC1B POC1B-GALNT4 POGLUT3 POLI POLK POLQ PON2 POPDC1
POSTN POT1 PPAT PPIG PPIL4 PPIP5K2 PPM1A PPM1B PPM1K PPM1L PPP1CB PPP1R12A PPP2R3A PPP2R3C PPP4R2 PPP4R3B PPP6R3 PPWD1 PRDM5 PRELID3B PREPL PRKAA1 PRKACB PRKCI PRKD3
PRMT9 PROS1 PRP4K PRPF18 PRPF39 PRPF40A PRR14L PRRG1 PRRG4 PRSS16 PRSS23 PRTG PSIP1 PTAR1 PTBP2 PTBP3 PTEN PTGR2 PTPN12 PTPN13 PTPN4 PUM2 PURA PUS10 PUS7L
PYGO1 PYROXD1 QKI QSER1 R3HCC1L RAB11FIP2 RAB18 RAB23 RAB28 RAB30 RAB33B RAB3GAP1 RAB3GAP2 RAB3IP RAB43 RAB5A RAB8B RABGAP1L RABGGTB RAD17 RAD21 RAD50 RAD51AP1 RAD54B RAI14
RALGAPA1 RALGPS2 RANBP2 RANBP6 RAP2A RAPGEF2 RAPGEF6 RASA1 RASA2 RASAL2 RASSF8 RAVER2 RB1 RB1CC1 RBAK RBBP6 RBBP8 RBL1 RBM12B RBM20 RBM25 RBM27 RBM41 RBM43 RBM7
RBPJ RC3H1 RC3H2 RCHY1 RDX RECK RECQL REL RESF1 REST REV3L RFC1 RFX3 RFX7 RGS2 RHOBTB3 RHOT1 RICTOR RIF1 RIGI RIMKLB RIMOC1 RIMS1 RLF RLIM
RMDN2 RMI1 RNASE4 RNASEL RNF11 RNF125 RNF13 RNF146 RNF19A RNF6 RNMT RNPC3 RO60 ROBO1 ROCK1 ROCK2 RP2 RPAP2 RPAP3 RPGR RPS6KA3 RPS6KA5 RPS6KA6 RPS6KB1 RPS6KC1
RRM2B RSBN1 RSF1 RSRC1 RUFY2 RUFY3 RWDD2A S1PR3 SACM1L SALL2 SAMD5 SAMD8 SAMTOR SANBR SAR1A SASS6 SAT1 SBF2 SBNO1 SC5D SCAF11 SCAI SCAMP1 SCAPER SCFD1
SCG2 SCLT1 SCN2A SCN8A SCN9A SCOC SCP2 SCRN3 SCYL2 SDC2 SDCBP SDCCAG8 SEC24A SEC31B SEC62 SEC63 SECISBP2L SEL1L SELENOP SEMA3A SEMA3C SEMA6A SENP6 SENP7 SEPSECS
SEPTIN10 SEPTIN11 SEPTIN2 SEPTIN7 SERINC1 SESTD1 SETDB2 SETX SF3B1 SFR1 SGCE SGK1 SGK3 SGMS2 SGO2 SGTB SH3BGRL SH3BGRL2 SH3D19 SH3YL1 SHLD2 SHOC2 SHOX2 SHPRH SIKE1
SIX4 SKAP2 SKIC3 SKIL SLC10A7 SLC12A2 SLC25A16 SLC25A24 SLC25A36 SLC25A40 SLC25A46 SLC26A2 SLC2A12 SLC2A13 SLC30A4 SLC30A6 SLC30A9 SLC35A1 SLC35A3 SLC35A5 SLC35F5 SLC38A2 SLC38A4 SLC39A10 SLC39A8
SLC44A3 SLC46A3 SLC4A7 SLC5A3 SLC6A12 SLC6A15 SLC7A11 SLC7A2 SLF1 SLF2 SLITRK5 SLK SLMAP SLTM SLU7 SMAD5 SMAD9 SMARCA1 SMARCA5 SMARCAD1 SMC2 SMC3 SMC4 SMC5 SMC6
SMCHD1 SMG1 SMIM14 SMIM30 SMURF2 SNAPC1 SNX10 SNX13 SNX14 SNX16 SNX2 SNX22 SNX4 SOCS4 SOCS5 SOCS6 SOS1 SOS2 SP100 SP3 SP4 SPACA6 SPAG1 SPAG9 SPART
SPAST SPATA6 SPATA7 SPDL1 SPG11 SPICE1 SPOPL SPRTN SRBD1 SREK1 SREK1IP1 SRFBP1 SRGAP2 SRGAP3 SRSF10 SRSF11 SSB SSX2IP ST8SIA6 STAG1 STAG2 STAM2 STARD4 STEAP1 STEAP1B
STK17B STK26 STK3 STK38L STOX2 STRN STRN3 STX16 STX17 STX1B STXBP3 STXBP4 STXBP5 STYX SUCLA2 SUCO SUSD5 SUZ12 SYDE2 SYNE2 SYNJ1 SYNJ2BP TAB2 TAB3 TACC1
TAF1D TAF2 TAF9B TANK TAOK1 TASOR TASOR2 TAX1BP1 TBC1D15 TBC1D19 TBC1D23 TBC1D31 TBCK TBK1 TBL1XR1 TC2N TCAIM TCEAL9 TCP11L2 TDRD3 TEAD1 TENT2 TERF1 TET1 TET2
TEX15 TFPI TGFBR1 TGFBR3 THAP2 THOC1 THOC2 THUMPD1 THUMPD2 TIA1 TIAM2 TLCD4 TLK1 TLR3 TLR6 TMED5 TMED7 TMED7-TICAM2 TMEM106B TMEM123 TMEM135 TMEM144 TMEM150C TMEM161B TMEM167A
TMEM168 TMEM170B TMEM181 TMEM263 TMEM65 TMEM67 TMEM87B TMF1 TMOD1 TMTC3 TMX3 TNIK TNKS2 TNPO1 TOGARAM1 TOP2A TOP2B TOPBP1 TOPORS TP53INP1 TPR TRAF5 TRANK1 TRAPPC11 TRAPPC13
TRAPPC3L TRAPPC5 TRAPPC6B TRAPPC8 TRDMT1 TRIB2 TRIM2 TRIM23 TRIM33 TRIM34 TRIM36 TRIM38 TRIM52 TRIM59 TRIP11 TRIQK TRMT10A TRMT11 TRMT13 TRMT1L TRPC1 TRPM7 TRPS1 TSN TSNAX
TSPAN14 TSTD3P TTBK2 TTC14 TTC21B TTC3 TTC32 TTC33 TTC39B TTK TTLL7 TTN TUBD1 TUG1 TUT4 TUT7 TVP23B TVP23C TVP23C-CDRT4 TWF1 TWSG1 TXNDC16 TXNDC9 TYW5 U2SURP
UACA UBA3 UBA5 UBA6 UBE2D1 UBE2Q2 UBE2V2 UBL3 UBLCP1 UBN2 UBR1 UBR2 UBR3 UBR5 UBXN2B UBXN4 UBXN7 UEVLD UFL1 UFM1 UGGT2 UHRF2 ULBP1 ULBP2 ULBP3
UPF2 UPF3A UPF3B USF3 USO1 USP1 USP12 USP15 USP16 USP25 USP33 USP34 USP45 USP47 USP49 USP53 USP8 USP9X USPL1 UST UTP14A UTP14C UTRN UVSSA VAMP4
VAMP7 VASH2 VCAN VCPIP1 VPS13A VPS13B VPS13C VPS36 VPS50 VPS54 VRK2 VWDE WASHC4 WBP4 WDFY1 WDFY3 WDHD1 WDR17 WDR19 WDR27 WDR35 WDR47 WDR5B WDR89 WNK3
WRN WSB1 WWP1 XK XKR9 XPO1 XRN1 YES1 YIPF4 YOD1 YTHDC2 ZBED5 ZBED6 ZBTB1 ZBTB10 ZBTB11 ZBTB26 ZBTB33 ZBTB37 ZBTB38 ZBTB41 ZBTB6 ZC2HC1A ZC3H11A ZC3H11B
ZC3H12B ZC3H12C ZC3H13 ZC3H15 ZC3H6 ZC3H8 ZDBF2 ZDHHC11 ZDHHC11B ZDHHC17 ZDHHC20 ZDHHC21 ZEB1 ZEB2 ZFAND1 ZFAND4 ZFC3H1 ZFP14 ZFP28 ZFP37 ZFP62 ZFP69 ZFP82 ZFX ZFYVE16
ZGRF1 ZKSCAN1 ZKSCAN7 ZKSCAN8 ZMAT3 ZMYM1 ZMYM2 ZMYM4 ZMYM5 ZMYM6 ZNF107 ZNF117 ZNF12 ZNF136 ZNF148 ZNF160 ZNF182 ZNF184 ZNF189 ZNF208 ZNF23 ZNF235 ZNF24 ZNF248 ZNF25
ZNF251 ZNF267 ZNF268 ZNF277 ZNF280B ZNF280C ZNF280D ZNF287 ZNF292 ZNF347 ZNF354A ZNF354B ZNF354C ZNF395 ZNF397 ZNF419 ZNF420 ZNF431 ZNF449 ZNF451 ZNF483 ZNF484 ZNF490 ZNF507 ZNF518B
ZNF557 ZNF558 ZNF566 ZNF569 ZNF583 ZNF585A ZNF585B ZNF595 ZNF605 ZNF606 ZNF608 ZNF638 ZNF644 ZNF652 ZNF654 ZNF655 ZNF665 ZNF667 ZNF708 ZNF709 ZNF716 ZNF718 ZNF726 ZNF728 ZNF729
ZNF732 ZNF770 ZNF773 ZNF780A ZNF780B ZNF790 ZNF791 ZNF804A ZNF846 ZNF852 ZNF878 ZNF880 ZNF90 ZNF91 ZNF99 ZNG1A ZNG1B ZNG1C ZNG1E ZNG1F ZRANB2 ZRANB3 ZSCAN26 ZSCAN30 ZUP1
ZWILCH ZYG11B ZZZ3

Study: PMC8425158
